Organism: Arabidopsis thaliana
Source: Gene Ontology annotations
Aspect: molecular function
Evidence codes: EXP inferred from experiment; IEA electronic annotation

Genes annotated directly (3):
- GPS1 (geranyl diphosphate synthase 1): enables, EXP PMID:21220764; IEA
- SPS1 (solanesyl diphosphate synthase 1): enables, EXP PMID:12437513; IEA
- SPS2 (solanesyl diphosphate synthase 2): enables, EXP PMID:15784989; IEA

GO term: all-trans-nonaprenyl-diphosphate synthase (geranylgeranyl-diphosphate specific) activity
Catalysis of the reaction: 5 isopentenyl diphosphate + (2E,6E,10E)-geranylgeranyl diphosphate = all-trans-nonaprenyl diphosphate + 5 diphosphate.
Identifier: GO:0052924
Parent terms: is a prenyl diphosphate synthase activity
